Organism: Bos taurus
Source: Gene Ontology annotations
Aspect: biological process
Evidence codes: IEA electronic annotation; ISS sequence or structural similarity; TAS traceable author statement

Genes annotated directly (8):
- IKBKE (inhibitor of nuclear factor kappa B kinase subunit epsilon): involved in, IEA
- ISG15 (ISG15 ubiquitin like modifier): involved in, ISS; IEA
- MX1 (MX dynamin like GTPase 1): involved in, TAS PMID:22385204
- SETD2 (SET domain containing 2, histone lysine methyltransferase): involved in, IEA
- SHFL (shiftless antiviral inhibitor of ribosomal frameshifting): involved in, ISS; IEA
- SHMT2 (serine hydroxymethyltransferase 2): involved in, IEA; ISS
- SMPD1 (sphingomyelin phosphodiesterase 1): involved in, ISS; IEA
- TRIM56 (tripartite motif containing 56): involved in, ISS

Further genes annotated to more specific terms (45):
- A0A3Q1LPD3
- A0A3Q1MA43
- IFN-TAU (interferon-tau-like)
- IFN-tau-c1 (interferon tau c1)
- IFNAA (interferon alpha-A)
- IFNAB (interferon-alpha-B)
- IFNAC (IFN-alpha C)
- IFNAD (interferon-alpha-D)
- IFNAG (interferon alpha G)
- IFNAH (interferon alpha H)
- IFNAR1 (interferon alpha and beta receptor subunit 1)
- IFNAR2 (interferon alpha and beta receptor subunit 2)
- IFNB1 (interferon, beta 1, fibroblast)
- IFNB2
- IFNB3 (interferon, beta 3)
- IFNE (interferon epsilon)
- IFNK (interferon kappa)
- IFNT2 (interferon tau)
- IFNT3 (interferon tau-3)
- IFNW1 (interferon, omega 1)
- INFAF (interferon alpha F)
- IRAK1 (interleukin 1 receptor associated kinase 1)
- IRF7 (interferon regulatory factor 7)
- LOC100139670 (interferon-induced protein with tetratricopeptide repeats 1)
- LOC112441484 (interferon-induced transmembrane protein 3)
- LOC112444847 (interferon-induced transmembrane protein 1)
- LOC112445660 (interferon tau-1)
- LOC112447878 (interferon beta-3)
- LOC132345931 (interferon alpha-H-like)
- LOC523244 (interferon alpha-B-like)
- LOC523509 (interferon omega-1)
- LOC618947 (interferon alpha-B-like)
- LOC781948 (interferon omega-1)
- LOC783912 (interferon alpha-H)
- LOC784525 (interferon beta-2)
- OAS1X (2',5'-oligoadenylate synthetase 1, 40/46kDa)
- OAS1Y (2',5'-oligoadenylate synthetase 1, 40/46kDa)
- OAS2 (2'-5'-oligoadenylate synthetase 2)
- OASL (2'-5'-oligoadenylate synthetase like)
- P07348
- SIN3A (SIN3 transcription regulator family member A)
- STAT1 (signal transducer and activator of transcription 1)
- STAT2 (signal transducer and activator of transcription 2)
- TRIM65 (tripartite motif containing 65)
- TYK2 (tyrosine kinase 2)

GO term: response to type I interferon
Any process that results in a change in state or activity of a cell or an organism (in terms of movement, secretion, enzyme production, gene expression, etc.) as a result of a type I interferon stimulus. Type I interferons include the interferon-alpha, beta, delta, episilon, zeta, kappa, tau, and omega gene families.
Identifier: GO:0034340
Synonyms: response to type I IFN
Parent terms: is a response to cytokine; part of innate immune response
Child terms with annotated genes: cellular response to type I interferon (45)
